# multiple synostoses syndrome 4

Organism: Rattus norvegicus
Source: Alliance of Genome Resources disease annotations
Evidence codes: IEA electronic annotation

A multiple synostoses syndrome that is characterized by fusion of carpal and tarsal bones, as well as conductive hearing loss and that has material basis in heterozygous mutation in the GDF6 gene on chromosome 8q22.

Associated genes (1):
- Gdf6 (growth differentiation factor 6): implicated via orthology, IEA based on GDF6 (Hsa)

Identifier: DOID:0081320
Synonyms: SYNS4
Parent terms: is a multiple synostoses syndrome
